glutamate receptor binding (GO:0035254)
Homo sapiens, miEAA, GO Annotations indirect mature

microRNAs (140):
hsa-miR-7108-3p hsa-miR-1343-3p hsa-miR-8055 hsa-miR-130b-5p hsa-miR-301b-5p hsa-miR-6883-5p hsa-miR-3650 hsa-miR-6811-3p hsa-miR-302c-3p hsa-miR-4731-5p hsa-miR-505-5p hsa-miR-367-5p hsa-miR-92a-2-5p hsa-miR-4646-5p hsa-miR-6747-3p hsa-miR-122-5p hsa-miR-6743-5p hsa-miR-4447 hsa-miR-4472 hsa-miR-640 hsa-miR-7106-3p hsa-miR-520g-3p hsa-miR-675-5p hsa-miR-7977 hsa-miR-20b-5p
hsa-miR-6501-5p hsa-miR-24-3p hsa-miR-106b-5p hsa-miR-642a-3p hsa-miR-93-5p hsa-miR-6817-3p hsa-miR-6791-3p hsa-miR-1910-3p hsa-miR-6511a-5p hsa-miR-214-5p hsa-miR-4674 hsa-miR-6873-3p hsa-miR-129-5p hsa-miR-4437 hsa-miR-4747-5p hsa-miR-5698 hsa-miR-6730-3p hsa-miR-149-3p hsa-miR-520a-3p hsa-miR-744-3p hsa-miR-7110-3p hsa-miR-298 hsa-miR-6770-5p hsa-miR-6719-3p hsa-miR-6829-3p
hsa-miR-6801-3p hsa-miR-8057 hsa-miR-204-3p hsa-miR-520e-3p hsa-miR-580-3p hsa-miR-4284 hsa-miR-7111-5p hsa-miR-939-3p hsa-miR-4649-3p hsa-miR-6783-3p hsa-miR-520d-3p hsa-miR-1275 hsa-miR-520f-3p hsa-miR-210-5p hsa-miR-4688 hsa-miR-4525 hsa-miR-1251-3p hsa-miR-4746-3p hsa-miR-636 hsa-miR-373-3p hsa-miR-26b-5p hsa-miR-106a-5p hsa-miR-6825-5p hsa-miR-20a-5p hsa-miR-4423-5p
hsa-miR-1253 hsa-miR-4723-5p hsa-miR-383-3p hsa-miR-4728-5p hsa-miR-4665-5p hsa-miR-6836-3p hsa-miR-372-3p hsa-miR-6833-3p hsa-miR-6506-5p hsa-miR-6812-3p hsa-miR-5589-5p hsa-miR-7113-3p hsa-miR-6809-3p hsa-miR-6778-3p hsa-miR-6810-3p hsa-miR-302d-3p hsa-miR-4526 hsa-miR-8082 hsa-miR-520b-3p hsa-miR-6721-5p hsa-miR-5196-5p hsa-miR-520c-3p hsa-miR-6852-5p hsa-miR-6752-3p hsa-miR-6870-5p
hsa-miR-486-3p hsa-miR-519d-3p hsa-miR-6785-5p hsa-miR-642b-3p hsa-miR-4466 hsa-miR-17-5p hsa-miR-3660 hsa-miR-504-3p hsa-miR-4493 hsa-miR-4753-3p hsa-miR-150-5p hsa-miR-186-3p hsa-miR-3665 hsa-miR-625-5p hsa-miR-520h hsa-miR-6742-3p hsa-miR-760 hsa-miR-302e hsa-miR-4999-3p hsa-miR-512-3p hsa-miR-5089-5p hsa-miR-5010-5p hsa-miR-1827 hsa-miR-6514-3p hsa-miR-1267
hsa-miR-4534 hsa-miR-302b-3p hsa-miR-4790-3p hsa-miR-4768-5p hsa-miR-138-2-3p hsa-miR-6847-3p hsa-miR-143-5p hsa-miR-605-3p hsa-miR-619-5p hsa-miR-6126 hsa-miR-301a-5p hsa-miR-4736 hsa-miR-4294 hsa-miR-302a-3p hsa-miR-526b-3p
